# MP_SMALL_SUPERIOR_VAGUS_GANGLION

Organism: Mus musculus
Source: MSigDB 2026.2.Mm, Mammalian Phenotype Ontology

reduced size of the upper ganglion of the vagus nerve located at the jugular foramen

Members (16):
- Casr (calcium-sensing receptor)
- Bfsp1 (beaded filament structural protein 1, in lens-CP94)
- B2m (beta-2 microglobulin)
- Dnm2 (dynamin 2)
- 2210408I21Rik (RIKEN cDNA 2210408I21 gene)
- Hoxa1 (homeobox A1)
- Polb (polymerase (DNA directed), beta)
- Erbb2 (erb-b2 receptor tyrosine kinase 2)
- B9d2 (B9 protein domain 2)
- Panx2 (pannexin 2)
- Cst3 (cystatin C)
- Med1 (mediator complex subunit 1)
- Clca1 (chloride channel accessory 1)
- Lypd6 (LY6/PLAUR domain containing 6)
- Cdk6 (cyclin dependent kinase 6)
- Sun1 (Sad1 and UNC84 domain containing 1)

Exact source: MP:0001102
